# melanin biosynthetic process

Organism: Sus scrofa
Source: Gene Ontology annotations
Aspect: biological process
Evidence codes: IBA biological aspect of ancestor; IEA electronic annotation; ISS sequence or structural similarity

The chemical reactions and pathways resulting in the formation of melanins, pigments largely of animal origin. High molecular weight polymers of indole quinone, they are irregular polymeric structures and are divided into three groups: allomelanins in the plant kingdom and eumelanins and phaeomelanins in the animal kingdom.

Genes annotated directly (3):
- ASIP (agouti signaling protein): involved in, ISS; IEA
- MC1R (melanocortin 1 receptor): involved in, IBA
- OCA2 (OCA2 melanosomal transmembrane protein): involved in, IBA

Genes annotated directly: involved in, IEA (5):
CITED1 DCT TRPC1 TYR TYRP1

Further genes annotated to more specific terms (1):
SLC45A2

Identifier: GO:0042438
Synonyms: melanin anabolism; melanin biosynthesis; melanin formation; melanin synthesis
Parent terms: is a melanin metabolic process; is a secondary metabolite biosynthetic process; is a pigment biosynthetic process; is a phenol-containing compound biosynthetic process
Child terms with annotated genes: melanin biosynthetic process from tyrosine (3)
